Gene list: nuclear glucocorticoid receptor binding
Species: Homo sapiens
Database: Harmonizome dataset GO Molecular Function Annotations 2025
Link: http://amigo.geneontology.org/amigo/term/GO:0035259
Set type: molecular function
Association: gene-molecular function associations from curated gene annotations
Measurement: association by literature curation

Genes (8):
- NR4A3 (nuclear receptor subfamily 4 group A member 3)
- NR4A1 (nuclear receptor subfamily 4 group A member 1)
- SMAD3 (SMAD family member 3)
- STAT5B (signal transducer and activator of transcription 5B)
- NRIP1 (nuclear receptor interacting protein 1)
- NR4A2 (nuclear receptor subfamily 4 group A member 2)
- YWHAH (tyrosine 3-monooxygenase/tryptophan 5-monooxygenase activation protein eta)
- TACC1 (transforming acidic coiled-coil containing protein 1)
